PFOCR Pathways 2023
Organism: Homo sapiens
Source: Enrichr
Each entry lists genes read from a pathway figure of a published paper.

TF, ROCK2, TRF, ATM, BRCA2, ATR (PMC5002480 F1)
HGS, APC, RALA, CDH1, HGF, NME1 (PMC6273696 F34)
CASP9, XBP1, CASP12, CASP7, TRAF2, ATF6, CALR, ATF4 (PMC6273696 F36)
TRADD, TNF, TRAF2, TAB2, TAB1 (PMC6274245 F5)
SLC7A5, LATS2, LATS1, SLC38A1, TAFAZZIN, MST1, GAA (PMC5342869 F1)
SOCS3, SOCS1, STAT1, STAT3, ARID5A, IL6R (PMC6274717 F2)
STAT3, HGF, MET, GRB2, EGFR, ALK (PMC6274736 F1)
MMP2, STAT3, HGF, MET, ETS1, MTOR, VEGFA (PMC6274736 F2)
ATG3, ATG101, ATG10, ULK1, ATG7, ATG5, ATG13, ATG12 (PMC6274804 F1)
SHH, ARG1, CXCR4, CTLA4, GLI1 (PMC6274888 F1)
CR1, C5, CP, MSC, C3 (PMC6274916 F2)
EGF, FOXD3, HNF4A, HGF, PRL, MTOR, FOXM1, EGFR (PMC6274918 F2)
AXL, CCND1, TAFAZZIN, BCL2L1, BIRC5, AREG, CCN2 (PMC6274979 F1)
STAT3, AKT1, AKT2, GRB2, JAK2 (PMC6275018 F3)
GSK3B, IRS1, IRS2, PTEN, IRS4, PDK1 (PMC6275025 F1)
TGFB1, SOCS3, SOCS1, IL10, LEPR (PMC6275238 F2)
PPP3CA, RASA2, HAND2, BRAF, SHE, SOS1 (PMC6275424 F1)
CSF1R, RHEB, TRAF6, LRP6, LRP5, MTOR (PMC6276090 F4)
ARNT, CYP1A2, CYP1A1, AHR, CYP1B1, UGT1A (PMC6276890 F1)
RET, MAX, TMEM127, MPI, APAF1, ATRX, MYC, HRAS (PMC6277481 F1)
PEA15, FLNB, PRKX, GRB2, PLD1, PEA15A, MAP2K6 (PMC6278416 F11)
MYD88, TRAF6, IRAK1, IRAK4, TLR4, TLR3 (PMC5700476 F7)
JUN, ILK, PTEN, BRAF, SHE (PMC6278507 F6)
ACE, IL6, GPR75, EGFR, GIT1 (PMC6278600 F1)
ZEB2, BAD, TIMP3, TRPS1, PTEN, GRB2, MTOR, EGFR (PMC3516830 F2)
TANC1, LATS2, TANC2, YWHAB, ZYX, SCRIB, TNIK (PMC5533708 F6)
TF, ZAP70, EGF, LCK, TRF, CD28, EGFR, BATF (PMC6279860 F2)
MYD88, STAT1, STAT2, IRF3, IRF9, IRF7, TYK2 (PMC6279911 F1)
TLR2, TLR1, MYD88, NLRP3, NOD1, NOD2, TLR5, TLR4 (PMC7573490 F4)
WEE1, GSK3B, CDK7, ATM, CDC25A, MYT1, ATR (PMC6281268 F6)
JUN, WNT3A, MYC, WNT7A, AXIN2, WNT2, EGFR (PMC6281418 F7)
IRS1, CCND1, IRS2, IGF1, IGF2, PHIP, TLN1, IGF1R (PMC6281419 F1)
CERKL, NPR1, LOX, MAK, MAPK3, BAK1, MAPK6 (PMC7261770 F8)
DGAT2, PCYT2, FASN, SCAP, GPAT4, AGPAT2, AGPAT3, LPA (PMC6283168 F2)
AKT1, TFEB, AKT2, PDK1, SIRT1, MTOR, SKP1 (PMC7570440 F1)
RHEB, AKT1, TFEB, IGF1, ULK1 (PMC6283278 F3)
LEF1, FRAT1, FZD4, APC, LRP5 (PMC6284756 F9)
SMAD3, SMAD2, SMAD4, SMAD7, RUNX2 (PMC6284771 F8)
CXCL12, LOX, MIF, HIF3A, HIF1A (PMC4236175 F1)
GSK3B, AKT1, FGF21, AKT2, SIRT1, MDM2 (PMC6285187 F8)
